GO term: TFIIH-class transcription factor complex binding
Species: Caenorhabditis elegans
Database: Gene Ontology annotations
Description: Binding to a general RNA polymerase II transcription factor belonging to the TFIIH complex, one of the factors involved in formation of the preinitiation complex (PIC) by RNA polymerase II.
Identifier: GO:0001097
Synonyms: TFIIH-class transcription factor binding
Parent terms: is a RNA polymerase II general transcription initiation factor binding
Aspect: molecular function
Evidence codes: IBA biological aspect of ancestor

Genes annotated directly (1):
- gtf-2E2 (Transcription initiation factor IIE subunit beta): contributes to, IBA
